Disease: agammaglobulinemia 6
Species: Homo sapiens
Database: Alliance of Genome Resources disease annotations
Description: An agammaglobulinemia that has material basis in homozygous mutation in the CD79B gene on chromosome 17q23.
Identifier: DOID:0081138
Synonyms: Agammaglobulinemia 6, Autosomal Recessive; AGAMMAGLOBULINEMIA, AUTOSOMAL RECESSIVE, DUE TO CD79B DEFECT; AGM6
Parent terms: is a autosomal recessive disease; is a agammaglobulinemia
Evidence codes: IAGP association of genotype and phenotype

Associated genes (1):
- CD79B (CD79b molecule): implicated, IAGP
